Organism: Homo sapiens
Source: Harmonizome dataset GO Biological Process Annotations
Set type: biological process
Association: gene-biological process associations from curated gene annotations
Measurement: association by literature curation

Genes (14):
- CD24 (CD24 molecule)
- LIF (LIF interleukin 6 family cytokine)
- WWTR1 (WW domain containing transcription regulator 1)
- PROM1 (prominin 1)
- LHX1 (LIM homeobox 1)
- GATA3 (GATA binding protein 3)
- PAX2 (paired box 2)
- CTNNB1 (catenin beta 1)
- PAX8 (paired box 8)
- YAP1 (Yes1 associated transcriptional regulator)
- OSR1 (odd-skipped related transcription factor 1)
- IFNG (interferon gamma)
- STAT1 (signal transducer and activator of transcription 1)
- FAT4 (FAT atypical cadherin 4)

Set: regulation of nephron tubule epithelial cell differentiation
Any process that modulates the frequency, rate or extent of nephron tubule epithelial cell differentiation. (Gene Ontology, GO_0072182)
Link: http://amigo.geneontology.org/amigo/term/GO:0072182
